Transcription factor: DMRTC2 (DMRT like family C2)
Species: Homo sapiens
Database: ChEA3, ARCHS4 co-expression library
Content: the 300 genes whose expression follows the factor's most closely across public RNA-seq samples

Co-expressed genes (300):
SPATA22, ZCWPW1, SMC1B, RAD51AP2, INCA1, SPO11, MAJIN, CT47B1, HORMAD1, DAZL, SYCE1, CCNB3, DPEP3, CCDC73, HORMAD2, ZNF234, HERC5, TEX19, SYCP3, SLC25A31, TDRD9, PHF8, SYCP1, TSPYL6, FBXO47,
SHCBP1L, TOPAZ1, ZNF541, IQCB1, FAM9C, DDX4, MEIOSIN, SCML1, FKBP6, TEX13D, MORC1, SPDYA, TEX12, RNF212B, STK31, RIF1, MEIKIN, MAEL, SYCP2, RAD21L1, ADAD1, TEX15, SPACA1, OR4M2, MAGEC1,
SYNGR4, MAGEB3, HSFY1P1, TEX30, SMC3, ALG13, USP6, DDX3Y, TEX14, PSMA8, TDRD6, MEIOC, DMRTB1, GPX5, PAGE2B, TDRD15, TENT5D, SPATA8, BNC1, TUBA3E, OR6C65, CASKP1, ANKRD31, SPMIP10, TEX11,
SCML2, TUBA3D, DZIP3, GTSF1L, VN1R32P, RNF17, MOV10L1, NXF5, MEIOB, TP53TG3, REC114, HFM1, IGKV2-10, HDAC6, ADAM17, TP53TG3F, CCDC172, ESCO2, TP53TG3D, NUP210L, HENMT1, TCP11, RIBC2, MLF1, TATDN2P1,
SPZ1, WDR87, STAG3, HOXD1, IRGC, FAM228A, RAD9B, OR2A15P, KASH5, TPTE, SLC4A1AP, DBF4, JADE3, SSMEM1, HDGFL1, M1AP, ROPN1B, CENPU, RBM46, PCSK4, EVX2, RBMY1A1, PIWIL2, HSF2BP, UIMC1,
GPAT2, MTND5P21, BBS4, FAM170B, CYCSP52, MTND3P24, MAP7D2, INTS9, SEPTIN14P24, FAM90A1, S100PBP, VN1R37P, ASZ1, RNF215, OR8D2, OR2AS1P, DBIP2, ANKRD7, VCX3B, ACTRT2, ANHX, MAGEB6, CAMSAP1, BPIFA3, GTF2A1L,
TDRD5, HSF5, POTED, PNLDC1, IGHV2OR16-5, ABCD2, TPD52L3, SMKR1, MSH4, DNAJB8, PRSS50, ZNF280B, UBQLN3, KLHL10, PRM2, PRR23A, NANOGP4, TFDP3, HSPB9, CABYR, SPATA31A5, POU5F2, MAGEC3, STRIP2, YY2,
SYCE2, ZFP91, LYPD4, SPACA4, TTK, FTH1P14, DCAF4L2, PGK2, H1-7, LUZP4, SYCE3, PDHA2, NIPBL, PFN4, SLCO6A1, ACSBG2, SMCP, TERB1, CYCTP, HOMER2P1, CCDC87, SLC9A5, SSX2, CSE1L, VCX,
PXT1, TSSK2, TMEM202, SLC6A16, ZPBP2, ALKAL2, COX8C, AP3M2, TMPOP2, TDRD10, SSX2B, MS4A13, TESMIN, TDRD1, SLC4A9, RGS22, FHAD1, EPB41L5, BOD1L2, TTC19, SEPTIN14, SPATA3, TSSK1B, CEP78, FTHL17,
BEND2, PARP6, OR8G5, MSH5, NXF2, LDHC, RBMXL3, GDF9, SPATA31D3, RNF151, ULK2, GTF2IP20, USP9X, TMEM89, SPATA12, CCDC196, CABS1, PAGE3, VCX3A, DMC1, ZNF318, CUL3, NUP58, PTK2, OR8G3,
NEK4P3, TSC22D2, PRNT, PRR30, IQCF3, GRIK1, RPS4XP5, ATP5MC2P3, TRAPPC8, TEX38, FAM217A, RBMXL2, SUPT20HL2, CIMAP1D, OR4F8P, NLRP9, TPPP2, MTND5P16, POLN, ODF1, GOLGA6L22, LCA5L, TMCO5B, GOLGA6A, GABRR3,
KRIT1, CCDC54, ABCA17P, MKRN5P, GOLGA6D, FSCB, CT47A11, PRM1, TPRXL, SOX30, TMEM60, TSPY7P, EBLN1, AXDND1, PRM3, ZDHHC19, DNAJA1P1, CAMK4, RGPD1, GARIN1B, APOBEC3AP1, UBL7, DENR, LELP1, LHCGR
